# CREB3L2 (cAMP responsive element binding protein 3 like 2)

Organism: Homo sapiens
Source: ChEA3 tissue library, retina
Content: genes co-expressed with the factor in samples of this tissue

Co-expressed genes (300):
REEP3, ANXA2, MSN, TAX1BP3, MYOF, EMP3, VCL, NMI, TLN1, RRBP1, ANO10, ANXA5, RHOA, FAM114A1, GLTP, TNFRSF1A, CAPN2, ITGB1, MSRB3, EHD2, AXL, MGST1, SH3BP4, DDR2, ADAM9,
PARVA, TRAM2, DAB2, LRRC8E, TOR4A, ANXA1, FAH, POGLUT3, SYPL1, RP11-686D22.3, CAVIN1, RHBDF1, PLIN3, GPX8, ERLIN1, RSU1, GBP3, BAG3, DCBLD1, NACC1, S100A16, GNAI2, SUCLG2, STEAP3, ILK,
EIF2AK4, LIMS1, B3GNT9, TAGLN2, SH3BGRL3, LMNA, SEC24D, NTN4, LAMC1, SWAP70, LGALS1, TPM4, LIPA, SZRD1, SH3RF1, ARHGDIA, PARP4, CNN2, RAB34, FLOT1, KIF1C, RAB13, ARPC2, PLS3, SFRP1,
ELK3, ARHGAP18, CYFIP1, NAT1, QSOX1, RARG, PCYT1A, STK17B, GLIPR1, VEGFC, ARPC5, CSF1, TGFB1I1, STARD5, CHST3, RUNX2, CCBE1, CBLN3, IKBKE, BAX, TMEM256-PLSCR3, ZDHHC7, UCN2, VPS26A, STX4,
MMP14, CMTM7, FHL3, VEPH1, CSPG4, RWDD2B, ARPC4, MVP, ATP8B1, PML, TNS3, SYDE1, TUBB6, PTTG1IP, C12orf75, ZYX, RP11-686D22.7, ACO1, RAVER1, CAST, CBR3, ALCAM, ELOVL1, MAP7D3, ANXA11,
MARVELD1, KDELR2, PDCD1LG2, TGFBR2, NEXN, NIBAN2, SPOCD1, ANTXR2, FLNA, MYL12A, PDLIM7, ACTN1, MLPH, CALHM2, TP53, SEPTIN10, GJD3, FRMD6, ITGB5, KLHL5, CCDC9B, MAMSTR, TRIOBP, GAS6, BRI3,
ETHE1, ACTN4, DOK1, ECM1, TRIM5, GLIS1, LMO7, DCTD, NHSL3, SRPX, GGN, CD151, GBP1, EDEM1, NR2F2, NANS, CCDC71L, GNG12, TRIM6, CLMP, HTATSF1P2, PYROXD2, ADAMTSL1, FOXD1, ITGA5,
ANXA7, PSMD4P1, CAV1, DYSF, MAP3K6, PPARD, PDGFC, PALM2AKAP2, MCU, ELF1, PAWR, HSF2BP, CBR1, UBA7, SIX4, CMKLR2, SYNC, C11orf68, ARF4, TMEM171, HSPB1, LAMP1, SYNJ2, LRP10, ACTR3,
MAPKAPK2, CCDC102A, FHL2, TPM2, DEGS1, CREB3L1, PHLDA2, DAP, UGDH, CDC42EP3, VAMP5, BMAL2, HYCC1, ZNF703, RRAS, PI4K2B, STC2, LRRFIP1, S100A3, TBC1D2, IFNWP19, RNPEP, CAP1, PTPN14, STT3A,
SURF4, RUNX1, STAT6, INHBA, RP11-529A4.4, ZCCHC24, TRIM16, SRPX2, SORBS3, SLC25A43, FHOD1, FKBP9, MYL12B, MXRA8, FAM120A, SUSD5, LPCAT2, DSTN, COPZ2, DLC1, VANGL1, ACTR2, PAPSS2, WDFY1, MGAT4B,
CALU, B4GALT1, CFAP45, TOMM34, CD99, PKP2, CCDC190, GCNT1, AC093616.4, RAB43, RAB32, CTSB, VIM, ULBP3, TM4SF1, PABPC4, WSB2, TEAD3, ABL1, ABC13-48559800H2.1, CHST14, LAPTM4A, EZR, TNFRSF10B, SERINC2,
ARHGEF10, CGB8, PLCB3, MBOAT7, GNA12, HTR7P1, SDC1, WDR1, CD59, AK5, HDAC7, ULBP2, ACVR1, TRIM8, AC013461.1, HEXIM1, TWIST2, AJUBA, GPR176, GPAT3, MAGT1, CHST11, AHRR, SIX1, C11orf24
